Organism: Mus musculus
Source: Gene Ontology annotations
Aspect: biological process
Evidence codes: IEA electronic annotation; ISO sequence orthology; ISS sequence or structural similarity

Genes annotated directly (1):
- Slfn14 (schlafen 14): involved in, ISS; IEA; ISO

GO term: platelet maturation
A developmental process, independent of morphogenetic (shape) change, that is required for a platelet to attain its fully functional state. A platelet is a non-nucleated disk-shaped cell formed by extrusion from megakaryocytes, found in the blood of all mammals, and mainly involved in blood coagulation.
Identifier: GO:0036345
Parent terms: is a cell maturation
